Organism: Rattus norvegicus
Source: Reactome, Enrichment Map gene sets
Note: members projected from human orthologs

Genes (51):
- Plcg1 (phospholipase C, gamma 1)
- Flrt1 (fibronectin leucine rich transmembrane protein 1)
- Ppp2ca (protein phosphatase 2 catalytic subunit alpha)
- Grb2 (growth factor receptor bound protein 2)
- Fgf6 (fibroblast growth factor 6)
- Mknk1 (MAPK interacting serine/threonine kinase 1)
- Src (SRC proto-oncogene, non-receptor tyrosine kinase)
- Fgf18 (fibroblast growth factor 18)
- Flrt3 (fibronectin leucine rich transmembrane protein 3)
- Spred1 (sprouty-related, EVH1 domain containing 1)
- Fgf2 (fibroblast growth factor 2)
- Fgf23 (fibroblast growth factor 23)
- Kl (Klotho)
- Pik3r1 (phosphoinositide-3-kinase regulatory subunit 1)
- Mapk3 (mitogen activated protein kinase 3)
- Fgf20 (fibroblast growth factor 20)
- Ubc (ubiquitin C)
- Rps27a (ribosomal protein S27a)
- Frs2 (fibroblast growth factor receptor substrate 2)
- Fgf4 (fibroblast growth factor 4)
- Fgf8 (fibroblast growth factor 8)
- Ptpn11 (protein tyrosine phosphatase, non-receptor type 11)
- Fgfrl1 (fibroblast growth factor receptor-like 1)
- Tgfbr3 (transforming growth factor beta receptor 3)
- Fgf17 (fibroblast growth factor 17)
- Braf (B-Raf proto-oncogene, serine/threonine kinase)
- Sos1 (SOS Ras/Rac guanine nucleotide exchange factor 1)
- Spry2 (sprouty RTK signaling antagonist 2)
- Hras (HRas proto-oncogene, GTPase)
- Nras (NRAS proto-oncogene, GTPase)
- Fgf1 (fibroblast growth factor 1)
- Fgf9 (fibroblast growth factor 9)
- Ubbl1 (ubiquitin B like 1)
- Shc1 (SHC adaptor protein 1)
- Ppp2cb (protein phosphatase 2 catalytic subunit beta)
- Fgf22 (fibroblast growth factor 22)
- Fgf3 (fibroblast growth factor 3)
- Kras (KRAS proto-oncogene, GTPase)
- Flrt2 (fibronectin leucine rich transmembrane protein 2)
- Ppp2r1a (protein phosphatase 2 scaffold subunit A alpha)
- Frs3 (fibroblast growth factor receptor substrate 3)
- Gipc1 (GIPC PDZ domain containing family, member 1)
- Spred2 (sprouty-related, EVH1 domain containing 2)
- Fgf5 (fibroblast growth factor 5)
- Fgfr1 (Fibroblast growth factor receptor 1)
- Cbl (Cbl proto-oncogene)
- Mapk1 (mitogen activated protein kinase 1)
- Ubb (ubiquitin B)
- Fgf10 (fibroblast growth factor 10)
- Pik3ca (phosphatidylinositol-4,5-bisphosphate 3-kinase, catalytic subunit alpha)
- Gab1 (GRB2-associated binding protein 1)

Pathway: Signaling by FGFR1
Identifier: 10184807
